SRP9
Homo sapiens, miEAA, miRTarBase mature

microRNAs (48):
- hsa-miR-103b
- hsa-miR-124-3p
- hsa-miR-129-1-3p
- hsa-miR-129-2-3p
- hsa-miR-18a-3p
- hsa-miR-196a-5p
- hsa-miR-196b-5p
- hsa-miR-212-5p
- hsa-miR-26b-5p
- hsa-miR-3129-3p
- hsa-miR-3136-5p
- hsa-miR-3189-3p
- hsa-miR-3190-3p
- hsa-miR-330-3p
- hsa-miR-3651
- hsa-miR-3668
- hsa-miR-3686
- hsa-miR-3688-3p
- hsa-miR-3714
- hsa-miR-3910
- hsa-miR-421
- hsa-miR-4318
- hsa-miR-4422
- hsa-miR-4439
- hsa-miR-4491
- hsa-miR-4645-3p
- hsa-miR-4652-3p
- hsa-miR-4657
- hsa-miR-4687-5p
- hsa-miR-4743-3p
- hsa-miR-4778-3p
- hsa-miR-502-5p
- hsa-miR-506-3p
- hsa-miR-5093
- hsa-miR-513c-5p
- hsa-miR-514a-3p
- hsa-miR-514b-3p
- hsa-miR-514b-5p
- hsa-miR-5583-5p
- hsa-miR-5683
- hsa-miR-656-3p
- hsa-miR-6715b-3p
- hsa-miR-6779-3p
- hsa-miR-6833-5p
- hsa-miR-7114-5p
- hsa-miR-7852-3p
- hsa-miR-877-3p
- hsa-miR-943
